Set: chagas disease
Species: Homo sapiens
Database: Harmonizome dataset GAD Gene-Disease Associations
Description: A trypanosomiasis that is a tropical parasitic disease caused by the flagellate protozoan Trypanosoma cruzi, which is transmitted to humans and other mammals by an insect vector, the blood-sucking assassin bugs of the subfamily Triatominae (family Reduviidae), most commonly species belonging to the Triatoma, Rhodnius, and Panstrongylus genera. The symptoms include fever, fatigue, body aches, headache, rash, loss of appetite, diarrhea, vomiting, swelling of the eyelids and myocarditis. (Human Disease Ontology, DOID_12140)
Set type: disease
Association: gene-disease associations curated from genetic association studies
Measurement: genetic association by data aggregation from genome-wide association and other genetic association studies

Genes (9):
- HLA-DQA1 (major histocompatibility complex, class II, DQ alpha 1)
- HLA-DQB1 (major histocompatibility complex, class II, DQ beta 1)
- HLA-DRB1 (major histocompatibility complex, class II, DR beta 1)
- IL10 (interleukin 10)
- IL2 (interleukin 2)
- IL2RB (interleukin 2 receptor subunit beta)
- IL4 (interleukin 4)
- SLC11A1 (solute carrier family 11 member 1)
- TNF (tumor necrosis factor)
